Gene list: Pelger-Huet anomaly
Species: Homo sapiens
Database: Enrichr library Rare Diseases GeneRIF ARCHS4 Predictions
Set type: genes associated with a disease
Resource: https://www.ncbi.nlm.nih.gov/gene/about-generif

Genes (200):
IPO4, PCYT2, EDEM1, TMEM97, ESPL1, KCNJ18, NCAPD3, KRT18P52, SEC16A, PC, TPX2, PDIA4, NIPSNAP1, TRIM28, XPO1, SMG5, SREBF1, SCARB1, TOP2A, TUBB, TOMM20, HDGF, SPTBN2, SPON2, NEMP1,
THSD7B, TRIM69, LRATD1, FANCI, FDPS, SRSF1, TBCD, DCAF7, DHX9, NDC1, SNAP47, PPP2R3B, CH17-39B16.5, GCN1, CYP51A1, KIFC1, KIF22, SPINDOC, CHRNA3, SCD, CKAP5, LOC102724560, P4HB, FGFR4, STIP1,
RAC3, SLC1A5, ORC1, AC025263.3, ACACA, SMARCD2, MYCN, KMT2D, POLE, PYCR1, ZNF629, TLX2, GS1-124K5.12, HEATR1, ACSS2, MTOR, KRT18P34, GUSBP8, PAICS, FAM199X, SLC25A10, SRPK1, TMPO, SPAG5, KIF11,
SLC29A2, VCP, TTLL12, ALDH18A1, ZNF536, PRMT5, CCT3, SNRNP200, POLA1, CANX, PRPF8, LONP1, MCM2, SACK1H, KLK2, HROB, KIF2C, CAD, DAG1, IMPG2, INCENP, CCNA2, NUP205, ARHGAP19, ELOVL5,
EEF2, GANAB, FADS1, NCAPG, POR, VARS1, PRC1, PRRC2A, FADS2, MCM4, AR, CBX2, SLC26A1, CCT7, FASN, HMGCR, KIF20A, TSPAN17, TRAF7, CEP72, ABCB6, LMNB1, CEP44, LSS, SPRED2,
RP11-341D18.5, SQLE, PANK3, EIF3B, IGF2BP1, SCAP, PCNX3, XPO5, FOXA1, GUSBP6, SREBF2, GTPBP1, ANTXR1, FDXR, TICRR, DDX1, CLUH, NCAPG2, NCAPD2, LARP1, HMGCS1, FAM149A, PODXL2, UCK2, CPSF1P1,
DDB1, CHD4, LRP5, ZNF81, SHMT2, HCFC1, WIZ, GOLGA2P7, ACLY, MVD, AHCY, RBP3, LRPPRC, HYOU1, HSPD1, SNX8, SLC25A1, ABHD16B, BCAM, NONO, CAPRIN1, ALDH4A1, CBS, HERC2, FDFT1,
PHOX2B, ACSL3, SMPD4, SH3GL3, HS2ST1, PSMD3, MAZ, PARP1, ACAT2, ILF3, EIF4G1, MSMO1, CERS2, PRKDC, ASPM, TBC1D13, HNRNPU, PTBP1, MCM7, E2F1, TRAP1, NR5A1, ZFAND3, HIRA, GTF3C1
